Phenotype: female infertility
Species: Rattus norvegicus
Database: Rat Genome Database, Mammalian Phenotype annotations
Description: physiological inability of a female organism to produce live offspring
Identifier: MP:0001926
Synonyms: female infertile; female sterile; female sterility
Parent terms: is a infertility; is a abnormal female reproductive system physiology

Genes whose perturbation gives this phenotype (1):
- Esr2 (estrogen receptor 2): PMID:29580824
